linear polyubiquitin binding
Xenopus tropicalis, Gene Ontology annotations

Binding to a linear polymer of ubiquitin. Linear ubiquitin polymers are formed by linking the amino-terminal methionine (M1) of one ubiquitin molecule to the carboxy-terminal glycine (G76) of the next.

Identifier: GO:1990450
Synonyms: M1-linked ubiquitin chain binding
Parent terms: is a ubiquitin binding
Aspect: molecular function
Evidence codes: IBA biological aspect of ancestor

Genes annotated directly (1):
- rnf31 (ring finger protein 31): enables, IBA
